GO0045008 depyrimidination
Homo sapiens, miEAA, miRWalk GO mature

microRNAs (12):
- hsa-miR-124-3p
- hsa-miR-125a-5p
- hsa-miR-125b-5p
- hsa-miR-16-5p
- hsa-miR-192-5p
- hsa-miR-215-5p
- hsa-miR-29c-3p
- hsa-miR-320a-3p
- hsa-miR-766-3p
- hsa-miR-92a-3p
- hsa-miR-93-5p
- hsa-miR-98-5p
